# aromatase excess syndrome

Organism: Homo sapiens
Source: GenCC gene-disease validity submissions

Genes (1):
- CYP19A1 (cytochrome P450 family 19 subfamily A member 1): moderate (autosomal dominant, Ambry Genetics); limited (autosomal dominant, Labcorp Genetics (formerly Invitae)) PMID:12736278 PMID:17584767; supportive (autosomal dominant, Orphanet) PMID:21470988 PMID:22319526

Identifier: MONDO:0007690
